GO0001758 retinal dehydrogenase activity
Homo sapiens, miEAA, miRWalk GO mature

microRNAs (8):
- hsa-miR-615-3p
- hsa-miR-145-5p
- hsa-miR-193b-3p
- hsa-miR-155-5p
- hsa-miR-335-5p
- hsa-miR-98-5p
- hsa-miR-9-5p
- hsa-miR-10a-5p
